MTF1 (metal regulatory transcription factor 1)
Homo sapiens, ChEA3 tissue library, circulatory

Content: genes co-expressed with the factor in samples of this tissue

Co-expressed genes (300):
SLC36A1, PDPK1, PLBD2, OCRL, TMEM131, SPRED2, LMLN, PEA15, ANKRD52, PTPN21, NPC1, STXBP1, MAP1LC3B, CDCP1, CHAMP1, DERL1, FOXJ2, BCL9L, AC141586.5, C6orf89, RTN4, SRPRA, SLC35C1, NECAP1, STAM,
IDS, MCCC2, ZDHHC5, POM121C, KLHL29, SSH1, VPS37A, ULBP1, KLHL21, MYADM, DYNLL2, MAP4, MARCHF4, SERTAD2, SPRY2, AP3S2, FOSL1, ATP6V0A1, SMG7, RAB7A, CCNK, GBF1, SEMA4B, BCL2L2, ELMO2,
OR6M1, SBDS, HMOX1, TFE3, RMDN3, ARMH3, PCYT1A, USB1, CMTM4, ULBP2, PLEKHB2, SPRED3, ZDHHC9, MAP7D2, ATP6V1B2, STBD1, PPRC1, RP11-241F15.1, NUS1, RBP5, SLC9B2, RP11-29H23.5, OSMR, CDC42EP2, PPP3CB,
ATP6V1D, NRDC, HS6ST3, PRKCD, NKIRAS1, MFSD1, MBTPS2, NOL6, ASB1, NAV2, FOLR3, KDM1B, PSME3, INA, GRIN2D, MAPRE3, CCNP, ALOXE3, BACE1, RP11-73M18.2, CGB7, PEX19, GPR4, GMNC, IL17RA,
SEC16A, PIP4K2C, GPATCH8, NDEL1, RUSC2, SEC63, ZHX3, QDPR, ZNF275, ZFAND3, MICAL2, FKBP15, SNX18P12, DLG5, SERPINB8, TMEM9B, RP11-453E17.3, GDI1, TERF2IP, FUCA2, ASPH, SACK1G, PDPK2P, ITPRIP, VAPB,
SLC38A7, LRRC4B, GLI2, C2CD2L, NPTN, AKIRIN1, FAM120B, PI4K2A, SGPP1, ATP13A3, PIP5K1A, CACNG7, SLC38A12, SMURF1, VSIG10L, ZNF804A, SPATS2L, PACS1, FGF5, ABITRAM, PCDHGA12, NDST1, GABRA6, TRAF3, RGMB,
SEC24D, BET1L, STK39, VN1R110P, NT5C1B, SIDT2, AIDA, IKZF4, RP11-241F15.7, CCIN, C11orf24, RP11-8H2.1, MAGEE1, PPIF, XXBAC-BPG248L24.12, C22orf46P, PPP1R18, TATDN2, IGF2R, CREB3L1, DLST, RP11-390G14.1, EPG5, MAP2K3, ANKFY1,
MTRF1L, BNC1, TEAD1, NR1D1, S100A11, EPS15L1, ARHGAP1, SIK3, TBC1D20, ATXN10, CDC42EP4, SLAIN2, SIPA1L1, NCOR2, SMAD3, TEX2, PTPN9, SPRY4, CD300C, CD44, IL36A, FERMT1, UBAP1, IL13RA2, SERP2,
RHBDD1, ANKRD20A9P, DYRK3, PCDHGC3, FBXW8, RP11-1281K21.1, SUPT6H, KLC2, PLOD3, ACVR1, TNFRSF12A, CDK20, RASSF1, SEZ6L2, MAST2, PATL1, FUBP3, CPEB2, TFCP2, SAMD4B, MGRN1, NCR3LG1, SH3PXD2A, SNX24, YY2,
QSOX2, GYS1, SOWAHC, SLC20A2, CNTNAP1, NT5C2, CEP104, LOX, MRAS, RASGRF2, BAG3, TPBG, ZNF175, HPSE, DRP2, POM121, ATP6AP2, ARF4, SPRYD7, MRTFA, RP11-564P9.1, RP11-562I5.2, HBEGF, NUPR2, POFUT2,
ICAM1, GARS1, CD276, PTPRJ, TEAD3, SRXN1, BAK1, CNNM4, TICAM1, SRD5A2, SNX18P26, RRAGC, EMC7, NOMO1, HCG4, RP11-182J1.14, TXNDC11, AIFM2, CRTC3, BRSK1, THEM7P, ZFHX4, YTHDF3, FAM168A, NCDN,
MAPKAPK2, E2F3, JHY, GUCY2F, PTPN12, NCSTN, ADIPOR1, NAV1, CLMP, UBE2A, RP11-763B22.7, ERC1, IQSEC2, GALNT2, GRAMD2B, DUSP3, TSKU, BMS1P3, ZNF592, RP4-657E11.10, TGFBI, SRP68, LANCL1, LGALS3BP, AKT2
